Disease: Vitelliform Macular Dystrophy
Species: Homo sapiens
Database: DisGeNET, curated associations
UMLS: C0339510
Class: Disease or Syndrome

Associated genes (4):
- BEST1 (bestrophin 1): score 1.00; CTD, GENOMICS_ENGLAND, ORPHANET, UNIPROT; 20 papers
- PRPH2 (peripherin 2): score 0.43; CTD; 0 papers
- IMPG1 (interphotoreceptor matrix proteoglycan 1): score 0.33; CTD; 0 papers
- IMPG2 (interphotoreceptor matrix proteoglycan 2): score 0.31; CTD; 0 papers
